GO term: glucan metabolic process
Species: Saccharomyces cerevisiae S288C
Database: Gene Ontology annotations
Description: The chemical reactions and pathways involving glucans, polysaccharides consisting only of glucose residues.
Identifier: GO:0044042
Synonyms: glucan metabolism
Parent terms: is a polysaccharide metabolic process
Child terms with annotated genes: glycogen metabolic process (27); glucan biosynthetic process (35); glucan catabolic process (17); beta-glucan metabolic process (29)
Aspect: biological process
Evidence codes: IMP mutant phenotype

Genes annotated directly (1):
- EXG1 (glucan 1,3-beta-glucosidase): involved in, IMP PMID:7565587

Further genes annotated to more specific terms (54):
- PBR1 (putative oxidoreductase)
- GLC8 (PP1-complex regulatory subunit GLC8)
- GIP2 (Gip2p)
- ROT2 (glucan 1,3-alpha-glucosidase ROT2)
- CWH41 (mannosyl-oligosaccharide glucosidase)
- HKR1 (Hkr1p)
- HSV2 (phosphatidylinositol-3,5-bisphosphate binding protein HSV2)
- ATG12 (Atg12p)
- KNH1 (Knh1p)
- ATG45 (Atg45p)
- GSC2 (1,3-beta-glucan synthase GSC2)
- GAC1 (protein phosphatase regulator GAC1)
- SHP1 (protein phosphatase regulator SHP1)
- MRX18 (17-beta-hydroxysteroid dehydrogenase-like protein)
- SGA1 (glucan 1,4-alpha-glucosidase)
- PGM1 (phosphoglucomutase PGM1)
- UGP1 (UTP glucose-1-phosphate uridylyltransferase)
- KRE6 (beta-glucan synthesis-associated protein KRE6)
- EXG2 (glucan exo-1,3-beta-glucosidase)
- GAS5 (1,3-beta-glucanosyltransferase)
- KEG1 (Keg1p)
- YHL012W (UTP--glucose-1-phosphate uridylyltransferase)
- TRS65 (Trs65p)
- ATG3 (Atg3p)
- AAP1 (arginine/alanine aminopeptidase)
- KRE9 (Kre9p)
- GSY1 (glycogen (starch) synthase GSY1)
- GAS2 (1,3-beta-glucanosyltransferase)
- FKS3 (putative 1,3-beta-D-glucan synthase)
- KRE5 (Kre5p)
- PGM2 (phosphoglucomutase PGM2)
- ATG21 (Atg21p)
- YPI1 (type 1 protein phosphatase-activating protein YPI1)
- GLC3 (1,4-alpha-glucan branching enzyme)
- GPH1 (glycogen phosphorylase)
- GSY2 (glycogen (starch) synthase GSY2)
- GTB1 (Gtb1p)
- GAS3 (putative 1,3-beta-glucanosyltransferase)
- SMI1 (Smi1p)
- SNX4 (Snx4p)
- GLG1 (glycogenin glucosyltransferase GLG1)
- ATG2 (Atg2p)
- SPR1 (glucan 1,3-beta-glucosidase)
- GAS4 (1,3-beta-glucanosyltransferase)
- GDB1 (bifunctional 4-alpha-glucanotransferase/amylo-alpha-1,6-glucosidase)
- BIG1 (Big1p)
- SKN1 (beta-glucan synthesis-associated protein SKN1)
- FKS1 (1,3-beta-D-glucan synthase)
- KAR2 (Hsp70 family ATPase KAR2)
- GAS1 (1,3-beta-glucanosyltransferase GAS1)
- RHO1 (Rho family GTPase RHO1)
- ATG18 (phosphoinositide binding protein ATG18)
- GLG2 (glycogenin glucosyltransferase GLG2)
- PPG1 (putative serine/threonine-protein kinase PPG1)
